muscle cell of abdominal 4 ventral acute muscle 2
Drosophila melanogaster, FlyBase phenotype annotations (phenotypic class, or the anatomical structure affected)

Any muscle cell (FBbt:00005074) that is part of some abdominal 4 ventral acute muscle 2 (FBbt:00058593).

Identifier: FBbt:00000780
Synonyms: A4 VA2 cell
Parent terms: is a abdominal 4 ventral acute muscle cell; is a muscle cell of ventral acute muscle 2; part of abdominal 4 ventral acute muscle 2

Genes whose perturbation gives this phenotype (4):
- Dr (Drop): Dr<Δ68> PMID:9486795
- vn (vein): vn<L6> (precursor) PMID:10349622
- numb (numb): numb<1> PMID:9428422
- Egfr (Epidermal growth factor receptor): Egfr<f1> PMID:9570772
